peroxisome organization
Danio rerio, Gene Ontology annotations

A process that is carried out at the cellular level which results in the assembly, arrangement of constituent parts, or disassembly of a peroxisome. A peroxisome is a small, membrane-bounded organelle that uses dioxygen (O2) to oxidize organic molecules.

Identifier: GO:0007031
Synonyms: peroxisome organisation
Parent terms: is a organelle organization
Child terms with annotated genes: peroxisome fission (3); protein localization to peroxisome (5)
Aspect: biological process
Evidence codes: IBA biological aspect of ancestor; IEA electronic annotation; IMP mutant phenotype

Genes annotated directly (5):
- abcd1 (ATP binding cassette subfamily D member 1): involved in, IBA
- pex16 (peroxisomal biogenesis factor 16): involved in, IBA
- pex12 (peroxisomal biogenesis factor 12): involved in, IBA; IEA
- pex2 (peroxisomal biogenesis factor 2): acts upstream of or within, IMP PMID:34016526 | involved in, IMP PMID:34016526; IEA
- abcd4 (ATP binding cassette subfamily D member 4): involved in, IBA

Further genes annotated to more specific terms (6):
- dnm1l (dynamin 1L)
- fis1 (fission, mitochondrial 1)
- lonp2 (lon peptidase 2, peroxisomal)
- opa1 (OPA1 mitochondrial dynamin like GTPase)
- pex14 (peroxisomal biogenesis factor 14)
- pex5lb (peroxisomal biogenesis factor 5-like b)
